recombinational interstrand cross-link repair
Homo sapiens, Gene Ontology annotations

Removal of a DNA interstrand crosslink (a covalent attachment of DNA bases on opposite strands of the DNA) and restoration of the DNA by a mechanism that involves the exchange, reciprocal or nonreciprocal, of genetic material between the broken DNA molecule and a homologous DNA region.

Identifier: GO:0036298
Synonyms: recombination-dependent interstrand cross-link repair
Parent terms: is a recombinational repair; is a interstrand cross-link repair
Aspect: biological process
Evidence codes: IEA electronic annotation; IMP mutant phenotype

Genes annotated directly (2):
- MCM9 (minichromosome maintenance 9 homologous recombination repair factor): involved in, IMP PMID:23401855; IEA
- MCM8 (minichromosome maintenance 8 homologous recombination repair factor): involved in, IMP PMID:23401855
